Kinase: PKG1cGKI
Species: Homo sapiens
Database: KEA3, NetworKIN library
Content: substrates predicted by NetworKIN

Predicted substrates (295):
CREB1, LPP, IKBKB, MDH1, NADK, PDE4D, KCNJ1, SEPTIN5, SYN1, PDE3A, TAB1, FYN, ACTB, MYL12B, MAP1B, APRT, PITPNM3, ITGA5, PDE5A, TRPC3, RBM17, PLK1, CACNA1H, ATP2A2, ADCY8,
GAPDHS, VASP, FYB1, PTPN1, DAG1, HDAC3, SLC9A1, SPAG9, NOS2, KRT19, EDNRA, FOSL1, ADCY2, PPP1CC, PRKAR2A, PGM2, TRIM28, RPS6KA4, LDHA, NMNAT1, LYN, ALDOB, PXN, PLCB1, SEPTIN1,
MAPK7, ITGB4, POLR2A, KCNQ1, GUCA1B, HADHB, DDIT3, PRKACG, CTNNA1, KCNJ13, GJA1, ALDOC, EP300, NCOA3, ITPR2, CHUK, TAB2, CACNB2, PLIN1, SET, PPP2R1A, PPP3CA, AQP2, ZBTB17, JAK2,
PRKG2, MEF2C, TGFBR1, NR4A2, RPS6KA5, CRTC2, HTT, ACVR1, TAB3, ERC1, TRPC5, NT5C, BRCA1, PRDM1, NPR1, HSPB1, SNTB1, MAP3K7, MYL11, KRT8, MAPK13, MAP3K1, KCNH2, PDE9A, PDE4B,
USF2, XIAP, SRSF1, PGAM1, PRKCA, VCL, RHOA, CRIP2, CSNK1D, SPAG1, MAPK3, ZYX, PPP1R12A, KCNU1, DRD1, BCL2, GDI1, MAPK8, MAP3K5, RPS6KA3, ESR1, CACNG8, KCNMB4, HMOX1, ACLY,
PPP1CB, ACSS2, EMD, POLR3B, NT5C2, ORAI1, CTNND1, MYL12A, CARD11, KCNN1, NPHS1, GNAQ, PFKFB1, ENAH, SNRNP70, DMD, SF1, TFRC, CACNG2, WT1, ITPR3, ROCK2, CFTR, AR, RAP1B,
JUN, FHOD1, ASS1, G6PD, YWHAB, GUCY2C, TXN, GAPDH, ABL2, PHKG1, VTN, AHCYL1, GNAI2, MLC1, CYP19A1, ADCY3, POLR1A, SPN, LASP1, SMAD1, FGF2, PPP1R16A, ADCY1, AGTR1, CTNNB1,
PDK1, PLD2, GRM1, PLCB3, CACNA1S, HRH1, BLOC1S3, TRPC6, CBL, GTF2I, TSC2, CACNB1, HCFC1, FOXO1, ENO1, DUSP16, CDK5, USF1, CALD1, SLC12A4, PGK1, NOS3, PAK2, DAPK3, TERF2IP,
HNRNPC, FOS, CEBPB, TNNI3, ERBB2, PRKCG, ACAA2, AVPR2, GJD2, JUNB, ADCY9, EIF2AK3, U2AF2, PDE4A, BTK, SLC12A7, ITGA4, SETD2, ALDH7A1, CAV1, HSPB6, YWHAZ, EPB41L1, NFATC2, KCNN4,
CD44, PPP1R17, JUP, GNAZ, PRKCD, NOS1, MAPK14, FOXO3, RAPGEF2, ADCY6, PDE11A, EPAS1, CREBBP, SPP1, MYL7, TRPV4, SLC12A6, PDE7B, RGS2, RAPH1, TNFRSF8, MYL9, SEPTIN3, ILK, CD2AP,
IQGAP1, TCF3, RIPK1, SPHKAP, IRAK1, ATP2B2, PPP1R14A, IL16, RAF1, AMPD2, GLYR1, LCK, MAP2K1, TP53, SP1, STK38, SRC, NPR2, DDX6, PHKA2, HADHA, CSN3, IKBKG, CXCR2, RYR1,
PDE4C, STAR, SGCD, DUSP14, ACTG1, GSK3A, NFKBIB, CAT, RIPK2, MYOCD, NCF1C, DRD2, PDE3B, GUCY1A1, MYLK, PPP1R9B, TJP1, CDKN1B, CDC25B, NONO
